# PCI-4B

Organism: Homo sapiens
Source: Harmonizome dataset COSMIC Cell Line Gene CNV Profiles
Set type: cell line
Association: gene-cell line associations by copy number variation of gene across cell lines
Measurement: copy number variation by microarray

cell line derived from -666 (Catalogue of Somatic Mutations In Cancer)

Low copy number (2):
OR51A4, BTNL3
